GO term: regulation of protein transport
Species: Sus scrofa
Database: Gene Ontology annotations
Description: Any process that modulates the frequency, rate or extent of the directed movement of a protein into, out of or within a cell, or between cells, by means of some agent such as a transporter or pore.
Identifier: GO:0051223
Parent terms: is a regulation of transport; is a regulation of establishment of protein localization
Regulates: regulates protein transport
Child terms with annotated genes: regulation of intracellular protein transport (61); regulation of Golgi to plasma membrane protein transport (8); regulation of protein secretion (125); positive regulation of protein transport (127); negative regulation of protein transport (49); regulation of exocytic insertion of neurotransmitter receptor to postsynaptic membrane (1); regulation of lipoprotein transport (4); regulation of retrograde protein transport, ER to cytosol (10); regulation of ubiquitin-dependent endocytosis (1)
Aspect: biological process
Evidence codes: IEA electronic annotation

Genes annotated directly (3):
- DNAJA1 (DnaJ heat shock protein family (Hsp40) member A1): involved in, IEA
- GAPVD1 (GTPase activating protein and VPS9 domains 1): involved in, IEA
- SNX12 (sorting nexin 12): involved in, IEA

Further genes annotated to more specific terms (208):
TRPV4, ABCC8, IL6, PPARG, UHMK1, DNAJC1, ADTRP, PPP3CB, TNF, OAZ3, TREM2, TRPM5, GIP, RANGAP1, PTPN22, IFNG, ADRA2A, NR1H3, RAN, RHBDF2, IL4, LEP, HYAL2, PRP4K, RAB11FIP3,
LYPLAL1, SSTR5, SLC8B1, ALOX5, CCN3, NR1H4, UBE2G2, ERP29, RPH3AL, GHRL, OS9, RAPGEF3, TLR4, F1RTW1, ADCY8, TPR, CHP2, GCG, EXPH5, SRI, JUP, ABCA12, G6PC2, BAG3, ZBED6,
SLC2A2, RFX3, CNST, IRS2, FGD4, DERL2, UBE2J1, CACNA2D1, MYO18A, RAB23, AKAP5, PPIA, CEP131, TGFB2, PTPN1, PLA2G6, SYTL4, IRS1, BARD1, B3GAT3, IER3IP1, ICE1, TMEM181, SOX4, FGG,
TRIM28, SRRM3, FRAT1, CEP290, FOXO1, ADCY5, TMEM97, AACS, STX4, YOD1, EDEM1, CDH1, SIRT6, IPO5, TLR2, ANG, PPID, SVIP, ARRB1, PGRMC1, DERL3, GPER1, EP300, RXRA, MLLT6,
POFUT3, IL1A, OR51E2, ZDHHC18, RACK1, KCNB1, MLXIPL, NR1D1, NFKBIA, TGFB1, TCF7L2, ALDOA, POFUT4, SH3TC2, FAM76B, PIM3, PPM1F, CCL5, MDFIC, KIF20B, ATP13A2, DOC2B, TMED10, KCNJ11, C1QTNF3,
DRD4, OPRM1, CELA2, GAS6, ARHGAP44, PTPN14, ADAM9, INHBB, P3H1, NNAT, PLK3, EDEM2, BRSK2, LYPLA1, CACNG4, CLN3, RIPOR1, RBP4, UBR5, C2CD2L, DRD3, TARDBP, ACSL3, PTPN23, BLK,
MAVS, PCM1, TFAP2B, SYT7, MTNR1B, PDX1, MCU, SLC9B2, ARF6, PIK3R1, EMD, NEUROD1, GOLPH3L, TGFB3, VPS28, SIRT4, SERGEF, HNF4A, FRMD4A, FERMT1, HADH, CHGA, CD2AP, NOS2, HDAC3,
EFNA5, ABCG1, LRRC8A, GRIPAP1, F2RL1, HMGCR, VAMP4, XPO4, PIK3R2, CPLX1, CAPN10, TM7SF3, ZFAND1, RFX6, BCAP31, DMAP1, F2R, ISL1, APOD, APOE, INS, BAIAP3, RHBDF1, APBB3, OAZ2,
STXBP4, RSAD2, HCLS1, ZPR1, PDCD10, PKDCC, KRT20, FAM170A
